Organism: Homo sapiens
Source: MSigDB 2026.2.Hs, GO biological process

Members (18):
DCANP1, DRD2, EDN1, EDN2, EDN3, EDNRB, GDNF, GHRL, GHSR, HTR1D, HTR2B, KIT, NEUROG1, PTGER3, SCN11A, TACR2, TIFAB, TRPA1

Set: GOBP_PHASIC_SMOOTH_MUSCLE_CONTRACTION
phasic smooth muscle contraction
Exact source: GO:0014821
